Organism: Caenorhabditis elegans
Source: WormEnrichr library Pfam Domains 2019
Set type: genes whose proteins contain a domain or belong to a family

Genes (60):
abl-1 ark-1 cam-1 csk-1 daf-1 daf-11 daf-2 ddr-1 ddr-2 egl-15 frk-1 gcy-1 gcy-11 gcy-12 gcy-13 gcy-14 gcy-15 gcy-17 gcy-18 gcy-2 gcy-20 gcy-21 gcy-22 gcy-23 gcy-25
gcy-27 gcy-28 gcy-29 gcy-3 gcy-4 gcy-5 gcy-6 gcy-8 gcy-9 kin-15 kin-16 kin-32 ksr-1 ksr-2 let-23 lin-18 lin-45 mes-1 mlk-1 mom-4 nipi-4 old-1 pat-4 rol-3 scd-2
sid-3 spe-8 src-1 src-2 svh-2 vab-1 ver-1 ver-2 ver-3 ver-4

Gene list: Pkinase Tyr
